Organism: Homo sapiens
Source: MSigDB 2026.2.Hs, Human Phenotype Ontology

Members (99):
- WNT5A (Wnt family member 5A)
- SMO (smoothened, frizzled class receptor)
- NXN (nucleoredoxin)
- EZH2 (enhancer of zeste 2 polycomb repressive complex 2 subunit)
- GDF6 (growth differentiation factor 6)
- IFT56 (intraflagellar transport 56)
- RBM8A (RNA binding motif protein 8A)
- NSD1 (nuclear receptor binding SET domain protein 1)
- PYCR2 (pyrroline-5-carboxylate reductase 2)
- OTUD6B (OTU deubiquitinase 6B)
- HPGD (15-hydroxyprostaglandin dehydrogenase)
- SUMF1 (sulfatase modifying factor 1)
- GJA5 (gap junction protein alpha 5)
- GLI3 (GLI family zinc finger 3)
- KCNH1 (potassium voltage-gated channel subfamily H member 1)
- GPC4 (glypican 4)
- XYLT1 (xylosyltransferase 1)
- DNM1L (dynamin 1L)
- HOXD13 (homeobox D13)
- RERE (arginine-glutamic acid dipeptide repeats)
- H3-3A (H3.3 histone A)
- RAB23 (RAB23, member RAS oncogene family)
- HYAL2 (hyaluronidase 2)
- MEGF8 (multiple EGF like domains 8)
- DVL3 (dishevelled segment polarity protein 3)
- CREBBP (CREB binding lysine acetyltransferase)
- SLC13A1 (solute carrier family 13 member 1)
- SATB2 (SATB homeobox 2)
- FGFR3 (fibroblast growth factor receptor 3)
- NOG (noggin)
- ACAN (aggrecan)
- PPP2R3C (protein phosphatase 2 regulatory subunit B''gamma)
- SMOC1 (SPARC related modular calcium binding 1)
- ZNF668 (zinc finger protein 668)
- FLNA (filamin A)
- SUZ12 (SUZ12 polycomb repressive complex 2 subunit)
- DHX30 (DExH-box helicase 30)
- GNAS (GNAS complex locus)
- ROR2 (ROR family WNT receptor 2)
- SIAH1 (siah E3 ubiquitin protein ligase 1)
- PUF60 (poly(U) binding splicing factor 60)
- DACT1 (dishevelled binding antagonist of beta catenin 1)
- BICRA (BRD4 interacting chromatin remodeling complex associated protein)
- MAN2C1 (mannosidase alpha class 2C member 1)
- GPC3 (glypican 3)
- POGZ (pogo transposable element derived with ZNF domain)
- G6PC3 (glucose-6-phosphatase catalytic subunit 3)
- CBFB (core-binding factor subunit beta)
- MED12 (mediator complex subunit 12)
- B3GALT6 (beta-1,3-galactosyltransferase 6)
- PACS1 (phosphofurin acidic cluster sorting protein 1)
- MIR140 (microRNA 140)
- OFD1 (OFD1 centriole and centriolar satellite protein)
- TBX5 (T-box transcription factor 5)
- PAN2 (poly(A) specific ribonuclease subunit PAN2)
- MAP3K7 (mitogen-activated protein kinase kinase kinase 7)
- PRKG2 (protein kinase cGMP-dependent 2)
- EP300 (EP300 lysine acetyltransferase)
- GJA8 (gap junction protein alpha 8)
- INPPL1 (inositol polyphosphate phosphatase like 1)
- LMBR1 (limb development membrane protein 1)
- GATA4 (GATA binding protein 4)
- RNU5B-1 (RNA, U5B small nuclear 1)
- COL2A1 (collagen type II alpha 1 chain)
- BMPR1A (bone morphogenetic protein receptor type 1A)
- PTEN (phosphatase and tensin homolog)
- EXOSC2 (exosome component 2)
- TWIST1 (twist family bHLH transcription factor 1)
- TRPM3 (transient receptor potential cation channel subfamily M member 3)
- SNIP1 (Smad nuclear interacting protein 1)
- FGFR2 (fibroblast growth factor receptor 2)
- H3-3B (H3.3 histone B)
- SLC6A11 (solute carrier family 6 member 11)
- SALL1 (spalt like transcription factor 1)
- EED (embryonic ectoderm development)
- SLC6A1 (solute carrier family 6 member 1)
- GDF5 (growth differentiation factor 5)
- BORCS8 (BLOC-1 related complex subunit 8)
- PIGB (phosphatidylinositol glycan anchor biosynthesis class B)
- USP9X (ubiquitin specific peptidase 9 X-linked)
- PSMD12 (proteasome 26S subunit, non-ATPase 12)
- MEIS2 (Meis homeobox 2)
- PCDHGC4 (protocadherin gamma subfamily C, 4)
- FLNB (filamin B)
- PRKD1 (protein kinase D1)
- DVL1 (dishevelled segment polarity protein 1)
- HNRNPR (heterogeneous nuclear ribonucleoprotein R)
- B3GAT3 (beta-1,3-glucuronyltransferase 3)
- ADNP (activity dependent neuroprotector homeobox)
- MSX2 (msh homeobox 2)
- BMP2 (bone morphogenetic protein 2)
- BPTF (bromodomain PHD finger transcription factor)
- FGF9 (fibroblast growth factor 9)
- SRCAP (Snf2 related CREBBP activator protein)
- ALX4 (ALX homeobox 4)
- RLIM (ring finger protein, LIM domain interacting)
- FGFR1 (fibroblast growth factor receptor 1)
- KCTD1 (potassium channel tetramerization domain containing 1)
- CHST3 (carbohydrate sulfotransferase 3)

Gene list: HP_BROAD_THUMB
Broad thumb. Increased thumb width without increased dorso-ventral dimension. [PMID:19125433]
Exact source: HP:0011304
